Organism: Homo sapiens
Source: Harmonizome dataset GeneRIF Biological Term Annotations
Set type: biological term
Association: gene-biological term associations from literature-supported statements describing functions of genes
Measurement: association by literature curation

Genes (1041):
ACE, CALR, HSPD1, TAP1, HSPA9, CDK5R1, DEFB4A, TFR2, HMGB1, HIF1A, EPHA2, KIR3DL1, CACNA1G, AIRE, PPP1CA, HSPA5, CCR5, SMARCA4, PIP5K1C, CCR7, NMS, CTLA4, GHSR, CPB2, NTMT1,
SET, NPY1R, NKX2-5, ABCC10, JAK3, CCN1, KLRK1, FCRLA, FMR1, COTL1, ACHE, TFRC, THBS4, CDKN1B, CNR1, TPP2, VIP, CSNK2A1, NUCLEOLIN, GJA3, ATP5PF, AMACR, PPY, VDR, TAX1BP1,
TGM7, ACAN, THRB, TSC22D3, BIRC5, ANG, SLC11A2, CASP6, GALR3, SNCA, FLNA, NCOR1, FNTA, CALM1, ERP29, SOD2, STXBP2, MRGPRX2, GABRA1, HP, AMELX, COL5A1, MAS1, DEFB103A, NOS2,
CD44, VPS28, TST, ZNF136, ZFPM1, PTN, PRKCE, HLA-DQB1, HSPA4, KCNN4, IDE, PRKD1, SNAP23, MBP, HPSE, RUNX1, TAC1, HLA-C, PROC, NFE2L2, PSEN1, SNCG, RAMP1, HFE, MUC1,
BCAR1, PRKAA1, F9, ATP2B4, CCNA2, FAP, WT1, NPR1, LY96, XPO4, PIN1, ZFP36, TSPY1, GRP, TRO, PRKCD, GGA1, SOS1, ICAM1, SCN9A, SPX, KLRD1, LTF, CHRNA2, NR1H4,
SETX, KIR2DS1, PDZD2, NPPA, SATB1, SNIP1, GAB1, MC2R, XPC, SGTA, MESD, CCL2, MDM2, KITLG, MPO, HTR1D, IGSF1, UTS2B, HEBP1, CD47, HMOX1, PRKAR2A, C3, BRIP1, TIMP3,
FCGRT, IL15RA, BCL2L2, NUCB1, XIAP, PTGIR, APH1A, XYLT2, STAT2, CST3, IL5, CALB2, NEWENTRY, S100A10, ATP6AP2, AGRP, ALB, RAF1, MAPK1, SFTA2, SMYD2, MMP14, ALS2, CHEK1, APLNR,
PADI4, TACR1, MAPK3, APOA2, RXFP3, XPO1, C1GALT1, KCNK1, HSD17B10, BAX, IL7R, APOBEC3G, CNOT2, DSPP, EZR, ANXA1, MAP1B, TRAF1, FOXP3, WHRN, LTBP1, HM13, PSMB8, ORAI1, IL21R,
INSL5, KIR2DL1, THBS1, PIM1, HTRA1, IFNAR1, NUP210, PIK3R3, CTAG1B, UCN2, FXYD2, TMEM106B, TBX5, SOST, UCN, LDLRAP1, TFF1, F13B, NOS3, F2, PTPN13, LGALS3, CD74, SIRT2, STIM1,
LRP1, GPAA1, SCNN1A, TFF3, TRB, CEP55, SNRPD3, PREX1, PDGFB, MAP2K4, GALP, SIRT3, MTRNR2L9, CFH, FER, CTSK, RXFP1, BID, APBA1, CYBB, GRIA3, SERPINA3, IGFBP3, NPR2, CRHR1,
COL4A1, TGM1, LEPR, MUC3A, CASR, MOG, SF3B6, MTRNR2L7, NETO2, C8A, WWOX, ESR1, SLC4A1, KDR, ARF1, CCK, SALL4, PMCH, ITGB1, CNPY4, AOC3, KMT2A, PON1, COMP, PTGES2,
HSPA8, ACP5, PDYN, AASDH, CASKIN1, STAB1, CHRM3, NR5A1, CTSD, RTN4R, CD207, INSL3, GNRH1, S1PR3, OXT, LAMB3, STAT6, POMC, NUCB2, MX1, TXN, ERBB2, GLP1R, HDAC6, HTR2C,
P2RY2, SPINK1, PTPN7, BCL2, TPI1, FLT1, CD80, SUMO1, UBD, TNNT3, DEFA1, UTS2R, CAMP, APOE, PSEN2, TNNI1, HLA-DQA1, PRSS1, H1-4, MTRNR2L10, NPSR1, CNOT1, G0S2, F5, CYP24A1,
GZMB, PTGER3, IL10, NDUFA9, SAA1, CST11, NRF1, TNFRSF1A, ADM, SART3, CRH, PTK2, TP53, PDGFA, SRD5A2, PTGS1, BCL2L1, NDUFS4, CDH23, SERPINA1, PGC, APBA3, ENHO, DEFA4, NPPC,
S100A7, MEPE, SRP14, AKAP13, ITM2B, HMMR, LAMA3, GUCY1B1, FGL2, MMP1, KEAP1, SPP1, S100B, S100A9, BCYRN1, COPS5, ITGA2B, SOAT1, VIPR1, SPINK5, BAG1, SDC1, LYN, MSLN, GAPDH,
SH2D1A, PRPH2, KMT5A, CNR2, MC4R, CDC25C, CALCA, ADNP, CFTR, MAPKAPK2, VEGFC, JUN, MYOC, MTOR, FN1, DEFA1B, ACTN4, ZNF510, ID1, C19orf33, OPRL1, OAZ1, MPHOSPH8, PAWR, TSG101,
APOM, MMP12, GJB2, HNRNPK, FGA, MTRNR2L3, ITGB3, FPR2, RNASE7, CREM, RXFP4, ENO2, SHOX, IRAK4, PF4, MCAM, CSAG2, HSPG2, EPHB2, HNF4A, FOS, FGF1, SLC19A1, ANXA2, MDK,
PTBP3, SLC4A4, RHOA, SUPT7L, BRS3, SQSTM1, ODC1, SST, APOB, UTS2, TLN2, TARDBP, GP6, EIF4E, LCK, TH, RLN2, SPPL2B, KCNH2, KLRC1, GRB7, IL33R, PICK1, CTSL, AGTR1,
MDC1, MR1P1, PLD1, GABARAP, HOMER1, PCDHA2, ITGA4, IL2, ABCC8, EGF, CRYAA, MFGE8, POFUT4, MCHR1, AKT1, PSENEN, PGGT1B, CTSG, APLN, BRCA1, PIK3CB, RAC1, SERPINE1, MYH7, TLR2,
IL21, SIGLEC9, GIP, APLP1, ADCYAP1R1, HSPE1, LRP6, ETV6, VPS29, GABRG2, CACNA1D, ALK, S100A12, SMAD3, PTHLH, CDK2AP1, PDE6G, SLC1A2, CPA4, CGA, RCE1, HNF1A, ZYX, CSF1, CCR10,
KLK1, GNRHR, PODXL, AGT, ECE1, MT-CO1, TCL1A, C16orf89, ITGB6, KLKB1, KNG1, MTRNR2L5, DDR2, ATP6V0A2, CD200, BCL9, INS, BACE2, FPR3, CLU, LGALS1, A2M, MTRNR2L1, CCN3, CNTF,
OSTN, BTRC, TTR, GCK, MET, EDN1, PLG, MLNR, NPR3, MMP3, NPY2R, MEGF10, MYD88, MAGEC2, MAPK8, MMP2, DCD, TYK2, USP7, MCL1, ROCK1, JAK2, CARTPT, TPSAB1, DEFB4B,
HLA-DPB1, PRDX6, MEP1B, ERAP2, FGF8, GSK3B, CRYAB, MT3, TRA, FES, CLCN2, DAG1, ITGB1BP1, VCAM1, DCC, ABCC1, BMP4, PWAR4, PTGS2, ADCYAP1, HLA-F, NGF, IGF1R, POSTN, HLA-DRB1,
XBP1, GNLY, DIO3, VIM, BPI, KCNE3, SPPL2A, FEN1, CREBBP, MUC16, DEFB103B, GEMIN7, OS9, IL2RA, TOR2A, CSK, ID3, PLCB1, POLB, IL23A, REST, ADIPOQ, YWHAQ, CD4, C5AR1,
NRG4, NFATC4, CXCR4, GPI, PALB2, BAK1, APH1B, GTF2A1, BDNF, LPIN1, LEF1, CMKLR2, F2RL3, IAPP, PELI1, ROMO1, TPST1, COL1A1, SEC22A, ADRB2, VPS53, PEBP1, CRYGS, SLAMF1, CTSB,
SCG2, APOA1, VWF, FOXH1, STEAP1, NLGN1, ITGA5, HTT, PELI3, PYY, CD55, LGI1, CIB1, STXBP1, SLC15A1, HLA-DQB2, PDE4A, HLA-E, PENK, NPY, PTPN22, IGF1, BACE1, MTRNR2L6, CEBPD,
GATA4, SRC, ENO1, ETF1, CHAD, ADRB1, HLA-DRB3, SCT, RNASE3, VCP, LYZ, TRIM21, CHRNA7, ITGA1, DCT, ITGB5, TNC, TKFC, SLC9A1, MAP2K1, FGFR1, MTRNR2L8, S100A11, IL17A, IKBKG,
PI3, PSMB9, IL13RA2, ERAP1, CALCRL, TEK, FGF5, IL9R, HYOU1, NME1, RLN3, HLA-B, FNDC5, MAPT, QSOX1, F13A1, PZP, PNP, FCGR2B, RNR2, CAV1, KLK12, NUP214, ARRB2, GNRH2,
HTRA2, APP, COL3A1, ITGB2, IL2RB, F2R, FLG, CHEK2, NCF1, IL36B, SSU72, LAMC2, CORIN, APOBEC3F, NGLY1, MSR1, SPARC, LEAP2, MAPK14, HSP90B1, PDF, AVPR2, SPAG11B, CGB3, CD81,
CREB1, HLA-A, CXCL8, TBX6, NR4A1, ADM2, CSF3, MAGEA3, KLHDC1, WNT1, NOD2, ANTXR1, IFNG, HLA-DPA1, MKRN3, VIPR2, SLPI, ACRBP, UBQLN2, NIFK, CD59, CSN2, MSRA, SDC4, RAPGEF6,
CTAG2, SARM1, TFF2, CAMK2A, QRFP, PLD2, PRCP, FGFR2, CLPP, TACR2, PEX19, PAK1, CHGA, REG3G, CYP19A1, HLA-DRA, DEFB104A, KRT7, DNMT3B, MYL3, MDM4, AJAP1, ELN, ATF4, SRSF2,
HGF, MTRNR2L4, PPARG, YAP1, GP1BA, ALPL, CXCL5, FKBPL, ASIC3, CLEC4E, RXRA, LNPEP, GCG, PTEN, TGFB1, ITGA6, PTPRZ1, S100P, EPPIN, DEFB121, CETN2, BCL2L11, GRPR, DLAT, CTF1,
SLC15A2, TERT, UHRF1, TAPBP, SNAP25, PLK2, GOPC, YWHAZ, C8G, NPW, DPP8, CA9, PCSK7, PTPRN, BRAF, CRCP, CRYBA1, SCUBE2, PLAU, AURKB, RNF41, CD1A, SCTR, RBBP4, TLR4,
SOD1, MIR346, SPINK9, MYH9, DLL1, BMP7, FFAR2, ACE2, ADAMTS13, GRK2, LGALS9C, SOCS1, ARHGAP22, ITGAV, HLA-DRB4, BIN1, REN, FYN, MYC, ADRA2A, COL2A1, TLR9, BCOR, HTN3, FSTL3,
FCER1A, ST14, HRG, EIF2AK2, FURIN, MTRNR2L2, XAGE1B, AIMP1, CLEC16A, LRP5, MSRB3, IL15, TSSK3, EDNRB, GDF15, LIPC, RXFP2, ADAMTS8, SORT1, TLR3, BMP2, PTH1R, NSG1, PTMA, OCLN,
AVP, ALDH2, SLC6A1, SGCA, KPNA2, MANF, DHX9, PARL, NPPB, PLK1, MMP9, NTS, SFTPA1, SCNN1G, CDK2, RNASE6, TSHR, GRN, AZU1, SMC2, FKBP1A, F10, BIRC3, F8, CDK5,
CSNK1A1, MYCN, PPIA, THBD, LAMA5, GALNT1, FPR1, NFKB1, IL1B, DLG4, MYBPC3, ACP3, GNAS, AZIN1, DPP9, TNNT2, TPST2, TGFBI, ADARB1, TSPAN12, USH1C, INHBA, NR1D1, TBX18, RGS13,
ADRA2C, DMBT1, PDGFC, DUSP3, CXCR1, OGT, TGFBR3, DPP4, ESR2, VEGFA, BIRC2, GSN, AKAP5, PRNP, NOXA1, MAP2K2, IKZF1, SP110, TMSB10, MAPK8IP1, FOLH1, COPA, RBM17, CTSE, LIPH,
ITGA2, NCSTN, PMEL, CRP, F12, GJA1, AR, ANPEP, POFUT3, PRLH, AHNAK, HNP1, CYP1B1, COL4A3, THPO, VASP, KDM4A, PLAUR, RELA, PRG2, DEFB1, USP8, G6PC1, SLC31A1, CNOT3,
B2M, MLANA, MBL2, PEX3, VSNL1, CCL23, NSD1, EGFR, CALCB, DIABLO, KISS1, TNF, PCSK1N, PRKCA, CLDN4, PILRA, PDIA3, PRDX1, CYBA, NGFR, TNNI3, S100A4, UGT1A1, ADAMTS10, TGM2,
MME, BRPF1, DEFB126, LEP, MAP3K5, COL18A1, FCGR2A, PRLHR, DCAF1, KLK4, PCMT1, PIK3CA, CASK, MPL, CD8A, DEFA3, C4BPA, PDCD6IP, STAT1, LAMA1, PNPLA2, GAD2, SLC15A4, AFDN, CTDNEP1,
APOBEC1, HNRNPA1, BCL2A1, FAS, CEBPA, PTGDR2, CAMK2G, LAMA4, TICAM2, FTH1, NRXN3, DGKQ, LDLR, HAMP, TAP2, GHRL

Gene set: peptide
Amide derived from two or more amino carboxylic acid molecules (the same or different) by formation of a covalent bond from the carbonyl carbon of one to the nitrogen atom of another with formal loss of water. The term is usually applied to structures formed from alpha-amino acids, but it includes those derived from any amino carboxylic acid. X = OH, OR, NH2, NHR, etc. (Chemical Entities of Biological Interest Ontology, CHEBI_16670)
